Organism: Canis lupus familiaris
Source: Gene Ontology annotations
Aspect: cellular component
Evidence codes: IEA electronic annotation

Genes annotated directly (3):
- ATF4 (activating transcription factor 4): located in, IEA
- FBXO7 (F-box protein 7): located in, IEA
- HERPUD1 (homocysteine inducible ER protein with ubiquitin like domain 1): located in, IEA

GO term: Lewy body core
The center portion of a Lewy body. In Parkinson's disease, it contains a matted meshwork of filaments.
Identifier: GO:1990037
Parent terms: is a cellular anatomical structure; part of Lewy body
